Organism: Homo sapiens
Source: CellMarker 2.0
Tissue: Peritoneal fluid
Condition: normal

Marker genes (2):
- FceRIα: experiment (PMID 31907005)
- IL3RA (interleukin 3 receptor subunit alpha): reported as CD123; experiment (PMID 31907005)

Cell type: Basophil, Peritoneal fluid
Cell Ontology: CL:0000767
Papers: Mass cytometry analysis reveals a distinct immune environment in peritoneal fluid in endometriosis: a characterisation study. BMC medicine 2020 (PMID 31907005)
